Organism: Drosophila melanogaster
Source: Alliance of Genome Resources disease annotations
Evidence codes: IEA electronic annotation

Associated genes (17):
- Ho (Heme oxygenase): marker via orthology, IEA based on HMOX1 (Hsa)
- Cht9 (Chitinase 9): marker via orthology, IEA based on CHI3L1 (Hsa)
- Idgf1 (Imaginal disc growth factor 1): marker via orthology, IEA based on CHI3L1 (Hsa)
- Toll-9 (Toll-9): marker via orthology, IEA based on TLR2 (Hsa)
- Cht7 (Chitinase 7): marker via orthology, IEA based on CHI3L1 (Hsa)
- Muc12Ea (Mucin 12Ea): marker via orthology, IEA based on MUC1 (Hsa)
- Tl (Toll): marker via orthology, IEA based on TLR2 (Hsa)
- Idgf2 (Imaginal disc growth factor 2): marker via orthology, IEA based on CHI3L1 (Hsa)
- Idgf5 (Imaginal disc growth factor 5): marker via orthology, IEA based on CHI3L1 (Hsa)
- Idgf3 (Imaginal disc growth factor 3): marker via orthology, IEA based on CHI3L1 (Hsa)
- Cht10 (Chitinase 10): marker via orthology, IEA based on CHI3L1 (Hsa)
- Muc11A (Mucin 11A): marker via orthology, IEA based on MUC1 (Hsa)
- Nos (Nitric oxide synthase): marker via orthology, IEA based on NOS2 (Hsa)
- Idgf6 (Imaginal disc growth factor 6): marker via orthology, IEA based on CHI3L1 (Hsa)
- Idgf4 (Imaginal disc growth factor 4): marker via orthology, IEA based on CHI3L1 (Hsa)
- Tehao (tehao): marker via orthology, IEA based on TLR2 (Hsa)
- sr (stripe): marker via orthology, IEA based on EGR1 (Hsa)

Disease: pulmonary sarcoidosis
A sarcoidosis that is characterized by noncaseating granulomatous infiltration of the lungs and supporting lymph nodes, bilateral hilar adenopathy, and pulmonary issues, has symptom shortness of breath, fatigue, wheezing, and chronic cough, and develops_from a type IV hypersensitivity reaction.
Identifier: DOID:13406
Synonyms: lung sarcoidosis
Parent terms: is a sarcoidosis; is a interstitial lung disease
